GO term: negative regulation of translational initiation
Species: Homo sapiens
Database: Gene Ontology annotations
Description: Any process that stops, prevents, or reduces the frequency, rate or extent of translational initiation.
Identifier: GO:0045947
Synonyms: down regulation of translational initiation; down-regulation of translational initiation; downregulation of translational initiation
Parent terms: is a regulation of translational initiation; is a negative regulation of translation
Regulates: negatively regulates translational initiation
Child terms with annotated genes: negative regulation of translational initiation in response to stress (5); negative regulation of translational initiation by iron (1); negative regulation of cytoplasmic translational initiation (5)
Aspect: biological process
Evidence codes: IBA biological aspect of ancestor; IDA direct assay; IEA electronic annotation; IMP mutant phenotype; ISS sequence or structural similarity; NAS non-traceable author statement; TAS traceable author statement

Genes annotated directly (19):
- AGO2 (argonaute RISC catalytic component 2): involved in, IDA PMID:17524464; IDA PMID:19801630; IEA
- C8orf88 (chromosome 8 open reading frame 88): involved in, IBA
- EIF2AK3 (eukaryotic translation initiation factor 2 alpha kinase 3): involved in, TAS (part of endoplasmic reticulum unfolded protein response) PMID:19816510
- EIF2AK4 (eukaryotic translation initiation factor 2 alpha kinase 4): involved in, ISS
- EIF3E (eukaryotic translation initiation factor 3 subunit E): involved in, NAS PMID:10504338
- EIF4E2 (eukaryotic translation initiation factor 4E family member 2): involved in, IDA (part of rescue of stalled cytosolic ribosome) PMID:32726578; IDA (part of negative regulation of type I interferon-mediated signaling pathway) PMID:35878012
- EIF4EBP1 (eukaryotic translation initiation factor 4E binding protein 1): involved in, IDA PMID:22578813; IEA; IBA
- EIF4EBP2 (eukaryotic translation initiation factor 4E binding protein 2): involved in, IDA PMID:30765518; IEA; ISS; IBA
- EIF4EBP3 (eukaryotic translation initiation factor 4E binding protein 3): involved in, NAS PMID:9593750; IEA; IBA
- FMR1 (fragile X messenger ribonucleoprotein 1): involved in, ISS
- GIGYF1 (GRB10 interacting GYF protein 1): involved in, IBA
- GIGYF2 (GRB10 interacting GYF protein 2): involved in, IDA (part of rescue of stalled cytosolic ribosome) PMID:32726578; IDA (part of negative regulation of type I interferon-mediated signaling pathway) PMID:35878012; IBA
- LARP1 (La ribonucleoprotein 1, translational regulator): involved in, IMP PMID:28379136
- PAIP2 (poly(A) binding protein interacting protein 2): involved in, IDA PMID:11172725; IEA
- PAIP2B (poly(A) binding protein interacting protein 2B): involved in, IDA PMID:16804161; IEA
- RBM4 (RNA binding motif protein 4): involved in, IDA PMID:19801630
- SCRIB (scribble planar cell polarity protein): involved in, IMP (has input SCRIB) PMID:34535749
- TPR (translocated promoter region, nuclear basket protein): involved in, IMP PMID:21613532
- ZNF598 (zinc finger protein 598, E3 ubiquitin ligase): involved in, IDA (part of rescue of stalled cytosolic ribosome) PMID:28065601

Further genes annotated to more specific terms (9):
- EIF2AK1 (eukaryotic translation initiation factor 2 alpha kinase 1)
- HHEX (hematopoietically expressed homeobox)
- GAPDH (glyceraldehyde-3-phosphate dehydrogenase)
- RPL13A (ribosomal protein L13a)
- EPRS1 (glutamyl-prolyl-tRNA synthetase 1)
- PML (PML nuclear body scaffold)
- ATF4 (activating transcription factor 4)
- SYNCRIP (synaptotagmin binding cytoplasmic RNA interacting protein)
- EIF2S1 (eukaryotic translation initiation factor 2 subunit alpha)
